Gene set: Hyaluronan metabolism
Species: Homo sapiens
Database: Harmonizome dataset Reactome Pathways 2024
Link: https://reactome.org/PathwayBrowser/#/R-HSA-2142845
Set type: pathway
Association: protein-pathway associations from curated pathways
Measurement: association by literature curation

Genes (17):
- SLC9A1 (solute carrier family 9 member A1)
- HYAL2 (hyaluronidase 2)
- HYAL3 (hyaluronidase 3)
- HEXB (hexosaminidase subunit beta)
- HMMR (hyaluronan mediated motility receptor)
- GUSB (glucuronidase beta)
- CEMIP (cell migration inducing hyaluronidase 1)
- ABCC5 (ATP binding cassette subfamily C member 5)
- LYVE1 (lymphatic vessel endothelial hyaluronan receptor 1)
- CD44 (CD44 molecule (IN blood group))
- CHP1 (calcineurin like EF-hand protein 1)
- STAB2 (stabilin 2)
- HAS2 (hyaluronan synthase 2)
- HYAL1 (hyaluronidase 1)
- HAS1 (hyaluronan synthase 1)
- HEXA (hexosaminidase subunit alpha)
- HAS3 (hyaluronan synthase 3)
